Organism: Mus musculus
Source: Alliance of Genome Resources curated wild-type expression
Aspect: anatomical structure

Genes expressed here (2):
- Acta1 (actin alpha 1, skeletal muscle): (TS28, immunohistochemistry) PMID:25968320
- Wnt3a (WNT family member 3A): (TS28, RNA in situ)

Structure: rhabdosphincter of male
The rhabdosphincter of male (syn: striated muscle layer of prostatic urethra) (TS:28-28) is the striated muscle layer towards the outside of the prostatic urethra. Part of the prostatic urethra, part of the urethra of male. Marked by proteins expressed by skeletal muscle cells, such as skeletal muscle alpha actin (Acta1).
Identifier: EMAPA:32269
Parent terms: part of muscle layer of prostatic urethra
